Organism: Homo sapiens
Source: Harmonizome dataset GO Biological Process Annotations 2025
Set type: biological process
Association: gene-biological process associations from curated gene annotations
Measurement: association by literature curation

Genes (12):
NOG, FOXH1, CITED2, ACVR1B, CRIPTO3, CFC1B, CFC1, ACVR1C, SMAD2, SMAD3, NODAL, DAND5

Gene list: nodal signaling pathway
A series of molecular signals initiated by the binding of a nodal protein to an activin receptor on the surface of a target cell, and ending with regulation of a downstream cellular process, e.g. transcription. (Gene Ontology, GO_0038092)
Link: http://amigo.geneontology.org/amigo/term/GO:0038092
